Organism: Rattus norvegicus
Source: Gene Ontology annotations
Aspect: biological process
Evidence codes: ISO sequence orthology

Genes annotated directly: acts upstream of or within, ISO (4):
- Gnat1 (G protein subunit alpha transducin 1)
- Gnat2 (G protein subunit alpha transducin 2)
- Pde6b (phosphodiesterase 6B)
- Rho (rhodopsin)

Further genes annotated to more specific terms (53):
- Aipl1 (AIP like 1 HSP90 co-chaperone)
- Arrb1 (arrestin, beta 1)
- Asic2 (acid sensing ion channel subunit 2)
- Atp8a2 (ATPase phospholipid transporting 8A2)
- Best1 (bestrophin 1)
- Cabp1 (calcium binding protein 1)
- Cabp4 (calcium binding protein 4)
- Cacna1f (calcium voltage-gated channel subunit alpha1 F)
- Cacna2d4 (calcium voltage-gated channel auxiliary subunit alpha2delta 4)
- Cacnb4 (calcium voltage-gated channel auxiliary subunit beta 4)
- Ccdc66 (coiled-coil domain containing 66)
- Cep250 (centrosomal protein 250)
- Chrm1 (cholinergic receptor, muscarinic 1)
- Cngb1 (cyclic nucleotide gated channel subunit beta 1)
- Crb1 (crumbs cell polarity complex component 1)
- Fech (ferrochelatase)
- Gja10 (gap junction protein, alpha 10)
- Gnat3 (G protein subunit alpha transducin 3)
- Gnb3 (G protein subunit beta 3)
- Gngt1 (G protein subunit gamma transducin 1)
- Gpr52 (G protein-coupled receptor 52)
- Gpr88 (G-protein coupled receptor 88)
- Grk1 (G protein-coupled receptor kinase 1)
- Grm6 (glutamate metabotropic receptor 6)
- Guca1a (guanylate cyclase activator 1A)
- Guca1b (guanylate cyclase activator 1B)
- Gucy2f (guanylate cyclase 2F)
- Irx6 (iroquois homeobox 6)
- Lrit1 (leucine-rich repeat, Ig-like and transmembrane domains 1)
- Opn1mw (opsin 1, medium wave sensitive)
- Opn1sw (opsin 1, short wave sensitive)
- Opn3 (opsin 3)
- Opn4 (opsin 4)
- Opn5 (opsin 5)
- Pcp2 (Purkinje cell protein 2)
- Pde6c (phosphodiesterase 6C)
- Plcb4 (phospholipase C, beta 4)
- Prcd (photoreceptor disc component)
- Prph2 (peripherin 2)
- Rbp4 (retinol binding protein 4)
- Rcvrn (recoverin)
- Reep6 (receptor accessory protein 6)
- Rgr (retinal G protein coupled receptor)
- Rgs9 (regulator of G-protein signaling 9)
- Rgs9bp (regulator of G protein signaling 9 binding protein)
- Rom1 (retinal outer segment membrane protein 1)
- Rpe65 (retinoid isomerohydrolase RPE65)
- Rpgrip1 (RPGR interacting protein 1)
- Sema5a (semaphorin 5A)
- Sema5b (semaphorin 5B)
- Slc24a2 (solute carrier family 24 member 2)
- Slc24a4 (solute carrier family 24 member 4)
- Tulp1 (TUB like protein 1)

GO term: detection of light stimulus
The series of events in which a light stimulus (in the form of photons) is received and converted into a molecular signal.
Identifier: GO:0009583
Synonyms: detection of light
Parent terms: is a response to light stimulus; is a detection of external stimulus; is a detection of abiotic stimulus
Child terms with annotated genes: phototransduction (32); detection of visible light (20); detection of UV (2); light absorption (3); detection of light stimulus involved in sensory perception (26)
